Organism: Homo sapiens
Source: Enrichr library DepMap CRISPR GeneDependency CellLines 2023
Set type: genes whose CRISPR knockout reduces the fitness of a cancer cell line
Resource: https://depmap.org/

Genes (720):
EXTL2, MRPL20, NISCH, TSGA10, EP300, MRPS26, CCDC120, EPC2, SCAF11, SERF2, ARNT, FAF2, RCOR2, PPP6C, ZNF706, MAP4K2, ARID1A, SETD1B, RANBP1, SEC22A, MRE11, DPP8, HIKESHI, YEATS2, CEBPD,
PTBP1, CCDC22, ZSWIM8, ARMH1, TYRO3, ALDOC, CEP131, PDCD5, NCLN, DNASE1, SLC25A26, IGDCC3, NDUFAF2, CENPP, ADAMTSL4, MRPL23, GFM1, ATP5ME, H2BC17, MRPL3, PTP4A1, GET1, SNRPA, ATP2B1, COMMD3,
TADA3, SEPHS2, VDAC2, IL6R, P3H4, XPNPEP3, TRNAU1AP, MLX, FERMT3, PTP4A2, ERCC4, NDUFA13, ANKMY2, RAB11A, SSX5, RNF181, LRRC37B, STAG2, PCGF2, NFATC2IP, GLOD5, GLMN, GTF2I, YWHAZ, ZFP36L2,
MRPL54, NDUFB1, PRDM10, FLOT2, LRFN3, TMIGD1, CDKL4, PARP11, HSPB1, USP15, LRRC39, IL18, UQCRQ, CDC42SE1, ZDHHC8, SVBP, SEMA6C, SCYL1, GADD45GIP1, COG4, TADA2B, IFT57, RPRD2, COX11, ESCO2,
RNF11, POM121, SSX1, RBM43, EXT1, SMCHD1, HSF1, AKTIP, CHST8, LCE1F, ATP5MGL, TRIM28, AQP10, F2, ZNRD2, BLTP2, RCC1L, MRPL18, PXN, NMNAT1, ZCCHC10, MRGPRX3, GOT2, NUSAP1, SPAG5,
CRTC2, RHEBL1, PUS10, MRPL12, RPL13A, MPP3, FURIN, COX5B, PRKAR1A, UBAP2L, PAIP2, AMY2A, IMMT, CUL2, ZNF273, INTS4, CA14, PRKAG1, PPY, FAIM, FAM171B, SLX4, NDUFA6, RBM5, COQ2,
NPEPPS, MRPL15, MCHR1, KRAS, SPECC1L, TP53I13, ICE2, ARPC2, NDUFV2, SHC1, PIGL, NDUFAF7, CERS2, CAMLG, QRSL1, PDCD6IP, TRMT10C, RPL22L1, NPB, RABIF, CTSK, LIN7C, TLCD1, SREK1, SCNM1,
TMEM11, NDUFB8, LDLR, THEM4, UNC119, NDUFB4, P3H1, SAP130, MED7, FBXO11, SETD2, MSH6, PIM2, GCN1, MRPS6, MRPS31, CDCA3, RCOR1, KRTAP13-3, HNRNPA1L2, MYO1H, ANAPC13, FARS2, DCST2, TYW1,
RND1, STARD7, SUMO2, RNASEK, CCNT2, ZC3H7A, DEPDC1, SPTAN1, RAB13, MRPS27, PDZK1, FAAH, KDM8, PAN2, ITGB5, POFUT4, GET4, PQBP1, RALBP1, BET1, LEMD3, BAP1, API5, UBR5, SNRNP48,
PRDX6, BIRC6, PSME3, EIF5AL1, ARID5A, BTBD7, TSPAN31, IRS2, ADAT3, SETDB1, CNPY2, BNIPL, BCS1L, MRPL17, SOS1, WDR70, CBX1, COX16, DHX30, C1QTNF4, PTTG1, PRDX3, SMIM3, DPY30, BCAP29,
ADAM15, TIPRL, ASPRV1, SPMAP1, UBE2K, UBE2V1, NASP, AGAP2, GGN, AMER3, BAG5, ATAD5, DEFB115, NSUN4, NOA1, NWD1, LCE2C, SPRR1A, NFE2L2, MRPS28, DPM3, PHF12, PARS2, TRUB2, GDF1,
RSPH9, TAF3, PRORP, FAM222B, SHC3, DET1, G3BP1, LGALS9, RELA, VPS45, DICER1, IGF1R, CSTA, ANKRD34A, BARD1, COMTD1, RPL7L1, WDR45, RTKN2, BSN, EAF1, ARID5B, DAP, COX6B1, KRTAP21-1,
METTL27, H3-4, BAMBI, TMX2, HSP90AA1, KRT8, EGFR, NRDC, DLST, DDN, CMC1, SPTLC2, FASTKD5, C2orf68, TSPYL5, COA5, BAG4, PMVK, CLPB, CIART, CEP295, HEATR5B, LSM14A, TSFM, SMPD4,
TPRKB, APIP, RPL36A, TSC22D2, BOLA3, PPIH, COX10, SYNPO2L, GOLT1B, RPSA, INTS14, EEFSEC, TMEM41B, GMNN, SOX2, RPL6, GABPB2, TADA2A, HEATR6, ATP6V0E1, CRYGD, CREBBP, ARHGAP19, CCR4, NDUFS2,
RAB21, SDHB, TRNP1, CCNC, PSEN1, TMOD4, UBE2Q1, PROCA1, MED16, ACACA, CHTOP, IVD, UBA6, COX4I1, RPL15, SIGLEC11, MRPS30, PRKAA2, STXBP3, VTI1B, MARCKSL1, NDUFA8, H2AC21, NDUFS1, C1QBP,
KMT5B, NMI, GATA1, YIPF5, DROSHA, CACNA1F, RTRAF, MRPL40, DNAJB12, CITED4, DRICH1, AVPR1A, IQCB1, CXADR, USE1, TMEM242, WAC, DTX3, RBM18, SLC25A1, EPOP, RAB7A, KIF22, SET, CCND3,
ANKRA2, ACOT6, HARS2, COMMD2, TSSK3, ATP8B2, LLPH, KRTAP4-9, SFTA2, OTUD5, ARPC1A, UNC50, CIAO2A, PHF10, POLR2M, POLQ, ODF1, LARP1, RPUSD4, WDR26, ARL6IP6, RXYLT1, CADM4, BOLA1, S100A16,
ARHGEF33, LIN28B, MRPL50, MRPL16, TWF1, RPL21, TRIM46, MTIF2, GLI1, KLF16, TMEM167A, TIPE2, CEP290, LMOD1, LENG8, COX6C, PDSS1, ECM1, VPS54, RPE65, PORCN, RPS2, COX7A2, KCNJ9, TP63,
RRP36, MRPS15, SMARCD1, TACC3, ZNF687, OS9, CLTCL1, PIGH, PPME1, RPL35A, CHCHD5, RRN3, BNIP2, TBC1D25, HACD3, SLC4A5, KMT2B, TIAL1, UCHL5, CFAP57, C1orf56, AIFM1, MEAF6, LRRC73, INHBE,
UQCRB, RPL23A, MAPKAPK5, MED24, GPAT2, ZRANB2, ABHD17A, EXD1, LELP1, AARS2, CLCC1, MYSM1, KCNC1, MMACHC, BTAF1, ARPP19, MATR3, MBTD1, ZNF486, COMMD1, KISS1, MED15, MEF2B, CKS2, CPAMD8,
SMYD5, EEF1AKMT3, HESX1, EDRF1, XAGE3, GLRX2, SNRPD3, EPCAM, TRAPPC13, NFRKB, LCE1B, SDHAF2, ATP23, METTL1, MRPS25, VTN, EFNA4, TMT1A, GIT1, PIGY, MYRF, LIAS, STAC2, PDPR, EFNA3,
AHSA1, HNRNPUL2, ABHD15, USP19, FGG, PARL, SREBF1, BRCA2, ASH2L, ZFC3H1, TRIP12, RAB5IF, MRPL30, PAPOLA, TRIT1, CD276, HAX1, KXD1, SMIM7, PRUNE1, RNF40, PRPF39, RAB34, NME2, USP27X,
AZIN1, NDUFB11, ACSL3, C19orf44, LTAP1, TMEM178A, MRPL19, NSRP1, CHP1, COX19, EGR2, PSTK, SUGP2, PARN, MRPL58, SPRR1B, GPR137, LTK, STT3A, MRPL46, APH1A, ZNF143, MOCS2, RILP, ANXA9,
SUZ12, ZNF69, HAPSTR1, CFAP97D1, DNAJB6, CARM1, EIF1AY, HNRNPA1, LCE3A, POGZ, PEX13, NIPBL, ATP5PO, MED19, MRPS35, CPD, SEPSECS, DNAJC7, SLC35A1, WASF2, NHLRC3, KRTCAP2, NDUFS3, ELAVL1, NSMCE1,
MAPKAP1, MRPL9, DAPL1, WARS2, HUS1, CORO6, LGI1, ATP5PF, COMMD8, WAS, ABHD11, ZBTB7B, ANP32E, NXT1, MRPL48, TSEN34, PSMG1, MRPS2, TBC1D23, LAIR1, SHLD2, TFAP4, RFX5, GATAD2B, ZNF91,
TEFM, COASY, STAM2, MRPL42, NDUFB6, VPS16, SMARCC1, BRD2, AKR1B15, VMA21, SYNCRIP, SANBR, COA3, IER3IP1, KCND1, CD177, NSMCE4A, NSMCE2, MYO6, CD300LG, BRAT1, PPARGC1B, LENEP, TDRKH, MSH2,
TIMM8A, MAGOHB, PIK3CA, ISCA1, RICTOR, SLC33A1, TADA1, SLC38A2, MYO18A, EEF1A1, TRAPPC2L, ARMC5, UQCC1, WDR36, ZNF730, YME1L1, ARID2, PFDN4, DNAJA1, MIEF1, SUCLA2, CYC1, C9orf85, TBC1D10C, SUPT20H,
GOLPH3L, KLF5, ADRM1, CCDC93, CA5A, NDUFA2, ATP5MG, VPS52, LCE4A, ERAL1, NUP35, TAF6L, QPCT, RFC1, PTMS, UQCR11, HJV, LUC7L2, RIIAD1, ISYNA1, ATXN7L3, TNPO1, SLC38A11, COMT, FCGR1A,
HNRNPR, MRPS18B, THAP5, XRCC2, CTNNA1, DYRK1A, CSDE1, NME5, HEATR3, VCPIP1, ZC3H3, DERL2, ZNF217, SAMD4B, AMMECR1L, ASCC3, SCAF1, RPS10, CTDNEP1, RCN2

Gene set: LB771-HNC
